TMEM81 (Homo sapiens): relations recorded in curated interaction databases

TMEM81 interacts with DDX39A (BioGRID) [PMID 32393512].